Compound: CERIVASTATIN
Species: Homo sapiens
Database: DGIdb

Targets (4):
- SLCO1B1 (solute carrier organic anion transporter family member 1B1): PharmGKB
- CYP2C8 (cytochrome P450 family 2 subfamily C member 8): PharmGKB
- HMGCR (3-hydroxy-3-methylglutaryl-CoA reductase): inhibitor; GuideToPharmacology, PharmGKB, TTD
- RYR2 (ryanodine receptor 2): PharmGKB
